Driver genes in RMS
Homo sapiens, IntOGen compendium of mutational cancer drivers

Parent terms: is a Cancer driver genes, all tumour types

Drivers (3):
- CTNNB1 (catenin beta 1): activating, (14% of 14 samples, STJUDE_WGS_D_RHBDS_2018)
- NF1 (neurofibromin 1): loss of function, (15% of 13 samples, PEDCBIOP_WXS_RHBDS_PRY)
- LRP1B (LDL receptor related protein 1B): activating, (21% of 14 samples, STJUDE_WGS_D_RHBDS_2018)
